Etv5 (ets variant 5)
Mus musculus, DoRothEA, low-confidence levels D and E

Confidence scale: A (highest, curated) to E (lowest, predicted from motifs or co-expression)

Confidence E, positive mode of regulation (911):
Zfp469, Ptprc, Med8, Mlec, Sirpb1b, Fscn1, Atm, Tspan31, Anapc15-ps, Zfp800, Galnt3, Hmgb1, Akt1, Kcp, Col11a2, Ptprf, Mrm2, Slitrk3, Nedd4l, Zfp287, Uba52, Sdc3, Tmbim6, Cdk11b, Prmt1,
Gpsm1, Mark2, Fiz1, Pgm2l1, Nme8, Psmb8, Pi4k2a, Tmem203, Prrg3, Magea5, Zfr, Hdgfl1, Gpx8, Magea3, Etv1, Magea6, Slc35h1, Itih4, Ctnna1, Orai2, Siglecg, Odad3, Igf2bp2, Akr1b1, Kifc5b,
Zfp60, Nexmif, Zfp110, Dlgap4, Cers6, Kcnv2, Tomm20, Eif5a, Xrcc4, Ifitm1, Clcf1, Mthfd1l, Kcnd1, A2m, Pyroxd1, Pnkd, Ddx39b, Elp5, Ubxn2b, Lhfpl2, Ttc23l, Cks1b, Hdac4, Qser1, Tacc2,
Tex22, Fyn, Sall2, Scn1b, Map3k9, Rap2c, Rcc2, Rfc4, Dctd, Abcc1, Pcbp4, Arf4, Tex13c1, Nek8, Gas6, Xrcc5, Timm29, Mul1, Sgsh, Pafah1b2, Cmklr1, Cul4b, Iqsec2, Zfy1, Ctdsp2,
Icam1, Mrps22, Entpd4, Tgm7, Tcl1b5, Plxdc2, Gnptg, Map3k7, Edaradd, Rasgrf1, Srcin1, Snu13, Nlrc5, Spred1, Marchf10, Awat1, Eya3, Adprs, Zfp316, Ciao3, Vps37c, Tasp1, Wdr35, Col4a4, 1700030K09Rik,
Ampd3, Btbd19, Cfap90, Tent2, Cyth3, Fra10ac1, Dmap1, Arpc2, Cdc37l1, Bbs7, Hyal2, Slc8a1, L1cam, Eng, Rps18, Lefty2, Irak3, Zfp768, Mrpl27, St3gal5, Ogg1, Rab31, Aurkaip1, Slc22a15, Lox,
Sult2b1, Trim44, Ankrd40, Efnb1, Cxcl16, Tnnt3, Exosc4, Ap1b1, Prpf19, Tsc2, Bgn, Spaca9, Pycr2, Wdr37, Prex1, Tcl1b1, Pdgfd, Yipf2, Gabpb1, Myo1a, Bpifb3, Vma21, Pik3r3, Dlg4, Esrp1,
Tlr1, Kifc1, Pdgfra, Sbno2, Plxnd1, Trim41, Otud6a, 4930453N24Rik, Ifitm2, Zfp558, Gabpa, Lpar5, Usp14, Dhfr, Chuk, Nxt2, Neurl1a, Maged1, Vmp1, Noc2l, Sirpb1a, Zfp286, Micos10, Tssk6, Ptk2b,
Sart3, Ldah, Alkbh3, Idi1, Arsg, Klhl21, Apom, Gabbr1, Itga2b, Tjap1, Itga7, Ttc17, Ptgir, Cyba, Nsmce1, Ndufv3, Zfp850, Otud5, Wdr1, Pop5, Lilra6, Ube2f, Gatad1, Hlcs, Fkbp8,
Rcn3, Dpy19l3, Nxph3, Gdf10, Slc17a5, Hsd11b2, Sub1, Rgl1, Tns1, Syp, Brd7, Azi2, Begain, Arpc3, Ceacam15, Bmp3, Zfp524, Tcl1b3, Fgd5, Smarcal1, Fcer1g, Trpv4, Grm4, Frem3, Mok,
Zfp607a, Fam174c, Hyal5, Taf5, Cx3cr1, Acvr1, Tpm1, Sgtb, Cp, Magea4, Foxf2, Arpc1b, Sult5a1, Dok4, Il36rn, Trim21, Tomm40, Zfp653, Parp14, Med18, Ggt6, P3h2, Hddc2, Mgp, Tsr3,
Scoc, Vwa7, Rgs22, Cmtm3, Klc2, Cdk13, Dppa4, Abi3, Psap, Spry2, Meis2, Gngt2, Nipbl, Mib2, Mtor, Cpz, Tmprss3, Fam3d, Socs2, Tbc1d9, Pheta2, Isy1, Ncan, Elf5, E2f3,
Gpx3, Rgl2, Uba5, Tssc4, Hsd11b1, Adamts2, Stra6, Cfap61, Dram1, Erich5, Gabrb3, B3gat3, Tlr4, Msr1, Gmnn, Prss33, Antkmt, Dip2b, Hspa8, Cndp2, Tomm20l, Ptpro, Tln2, Slc22a16, Htr1a,
Ostm1, Ddx6, Uspl1, Avpr2, Cib1, Slx4, Ddr1, Tcl1b2, Calr3, Wdr43, Dnah3, Ppp1r9a, Slc40a1, Wars1, Rab28, Dcun1d3, Atcay, Abcc3, Kcnrg, Uggt2, Trappc1, Rbm8a2, Usp30, Wdr4, Itgb4,
Stk4, Rbm8a, Soat1, Ppil1, Gcnt3, Dnajc7, Anxa5, Itgb7, Shtn1, Zdhhc13, Col16a1, Cd53, Sh2b3, Eif2a, Tsc22d3, Golga5, Atf4, Thoc5, Magea1, Med17, Gemin8, Siglec1, Eea1, Ppp1r11, Fzr1,
Satb2, Nsun5, Axdnd1, Taf13, Numa1, Txnrd2, Trim26, Fut4, Epha2, Spns3, Nif3l1, Nup93, Papss2, Tctn3, Pih1d1, Dhrs7c, Lemd3, Igsf21, Mmp19, Tfcp2, Nudt1, Tlcd3b, Foxo4, Magea8, Fmod,
Lilra5, Limk1, Ceacam10, Eme1, Ubac1, Zeb2, Abca2, D030056L22Rik, Fam32a, Bsx, Stard8, Cdc73, Glyctk, Cfd, Smim12, Lrrc49, Gpank1, Asgr2, Cntrob, Magea2, Bhlhe40, Ddost, Ddx5, Magea9, Ppbp,
Zfp369, Plbd2, Spata33, Cyp27b1, Dcaf15, Meis3, Mthfsd, Chchd2l2, Prr16, Npdc1, Clstn1, Lyn, Agap3, Rrbp1, Surf4, Inpp5f, Nkiras2, Ptprj, Ly6g5b, Cfap99, Msl1, Zbtb12, Bag6, Prss36, Psmc2,
Cdca7l, Atp6v1d, Mob1b, Arid5a, Nup50, Parpbp, Faf2, Hps5, Sft2d2, Gdf7, Fbxo28, Pid1, Gpr176, Clca1, Pcgf1, Ly75, Scgb1c1, Selenos, Tamalin, Nsun2, Brf2, Nup54, Nes, Erbin, Vezf1,
Sit1, Stc2, Atxn10, Apba3, Pnkp, Tnfrsf11a, Qng1, Hnrnpd, Chst11, Coro2b, Zfp397, Osmr, Zfp626, Unc13c, Ikbip, Gpaa1, Cpeb4, Serpinf1, Shc3, Myo9b, Nipal2, Metap1, Brd10, Brcc3, Bfar,
Taf1c, Spry4, Mmp2, Srbd1, Mapk11, Npc2, Pax6, Cdc45, Adap2, Cdh11, Vcam1, Rnf133, Sec24c, Ceacam9, Npr1, Paqr6, Gdpd5, Dgke, Whr1, Dad1, Syt12, Lims1, Sfxn3, Btbd10, Edem1,
Mterf1a, Zdhhc5, Fcgr3, Pirb, Ankrd42, Atg7, Pld3, Vps26b, Gnl1, Lck, Katna1, Kctd5, Atrn, Rab3il1, Prkab1, Wdr26, Tmem219, Tfg, Drc11, Kif4, Trmt13, Copb2, Tjp3, Nf1, Fbl,
Mettl23, Pmp22, Gspt1, Anapc15, Cmtm7, Trim60, Lpl, Ccp110, Itgam, C2, Slc33a2, Zbtb32, Ngrn, Igf1r, Colec12, Aadat, Ifitm3, Taf15, Comt, Itpk1, Tigd4, Efemp1, Gpr107, Tra2b, Dpp8,
Arfrp1, Prdx5, Ccdc25, Slc11a2, Btbd17, Rnf145, Tmem167, Ptpn6, Tspan4, Zfp78, Nup50l, Tmem87a, Aanat, Gsdmd, Yjefn3, Hmbox1, Pax1, Sec23a, Zswim4, Tbc1d17, Fbxw2, Appl2, Ifitm6, Pcbp2, Loxl3,
Dbr1, Smim7, Dnajc1, Mindy3, Rexo5, Retn, Bud31, Glipr1, Sertad3, Ubap2, Heg1, Cdhr5, Ddx10, Scyl2, Vill, Zbtb6, Tnfrsf13c, Tsnaxip1, Zfp764l1, Plod3, Adam33, Ccdc9, Dse, Sgms2, Mmp14,
Lyrm1, Lefty1, Lrsam1, Slc6a13, Ube2o, Fcgr2b, Ttc16, Lmbrd1, Sirpb1c, Hnrnpf, Arhgap45, Ascc2, Magea10, Abcd1, Emilin1, Plekhn1, Pear1, Ttpal, Mon1b, C87436, Rhot2, Pax4, Sh3gl1, Krt79, Mterf1b,
Mylpf, Zc3h4, S100b, Ccn2, Rilpl2, Eri2, Rnd1, Znhit2, Tbcc, Nyap2, Prkag1, Irx5, Etv4, Uts2, Chrdl2, Ptpn11, Ppme1, Arl6ip1, Apba2, Tgfb1i1, Got1, Vps18, Ceacam2, Helz, Mdga2,
Smg7, Nthl1, Csnk2b, Tpbg, Lrp1, Mcrs1, Jmjd6, Spg11, Tusc3, Atp11a, Cyren, P3h1, Mtmr4, Szt2, Slc12a7, Ubr5, Tomm22, Mrpl54, Tfap2a, Itfg2, Ccar2, Rara, Ap1m1, Cep95, Sirpa,
Ints9, Atp2a1, Ccnd3, Szrd1, Fbf1, Arl5b, Rtn4rl1, Pym1, Laptm5, Spam1, Nsun3, Csnk1a1, Gask1b, Hexb, Edrf1, Pick1, Tcf7, Hoxd11, Scn9a, Ptpre, Ptgds, Tbc1d10c, Abcb8, Pik3r4, Glis3,
Zfp629, Pdap1, Grin2b, Fbxw9, Plekha2, Ccdc184, Pik3r5, Ublcp1, Ccdc174, Rtp3, Tedc2, Tcl1b4, Fuca2, Ube4a, Cyb561, Zfp618, Dgkh, Hat1, Zfp607b, Mrpl3, Ceacam1, Mpzl3, Best1, Phc1, Dab2,
Chtop, Akt1s1, Tram2, Spred2, Ifitm7, Ndor1, Fermt3, Dusp6, Cacnb1, Tnrc6a, Vcan, Pde6b, Tmem243, Gzf1, Sorbs3, Tgfbi, Alk, Tgif2, Cog4, Patl1, Nav1, Trf, Ndst2, Nipa1, Tmem92,
Col13a1, Otud7a, Pira2, Mmd, Cnppd1, Zbtb11, Itgav, Zfp59, Cox5b, Septin9, Satb1, Cyp2e1, Tpd52l2, Ndufa13, Bcar3, Ptrh2, Togaram2, Prtn3, Bmp4, 2210016L21Rik, Dennd2d, Naa40, Nosip, Ppp2r3a, Nnmt,
Dnaaf5, Evc2, Mzf1, Ogfod2, Prkcsh, Mettl25b, Tgfb1, Dxo, Klhl6, Lgmn, Fam178b, Tor1a, Folr2, Ripor1, Ino80b, Dmd, Ovca2, Aph1c, Akap13, Zswim9, Chpf2, Zfp143, R3hdm4, Npepl1, Cggbp1,
Zfy2, Ufd1, Inpp1, Tex13c2, Skida1, Rab8b, Mucl3, Retreg2, Xpnpep1, Nup214, Igdcc4, Nrp1, Maff, Ptprh, Nxn, Lin54, Ctdnep1, Apln, C2cd3, Icam4, Gabra1, Cttn, Treml2, Lemd1, Ccnyl1,
Vav2, Afap1l1, Atp13a1, Vdr, Yae1d1, Fbln5, Aven, Dlst, Sf3b3, Srpk3, Ermn, Cd109, Mfn1, Ebna1bp2, Zfhx3, Myo3b, Magea14, Arid4a, Cfap57, Zfpl1, Eif4e2, Olfm1, Fkbp10, Gmfb, Prrg2,
Arfip1, Trim35, Ube2i, Mapk9, Prf1, Aph1b, Zfp3, Ubr4, Adgrb1, Fbxl12, Npm2, Cox20, Abcg5, Cyb5r3, Zfp764, Cd37, Gtf3c1, Tmem38a, Tbx3, Caln1, Sparc, Fmr1, Capzb, Arhgap40, Reep3,
Sec31a, Trmt1, Cox5b-ps, Chmp1a, Pes1, Vasp, Acp5, Ptpn9, Tmc6, Entpd4b, Ackr1
